GO term: positive regulation of protein K63-linked deubiquitination
Species: Drosophila melanogaster
Database: Gene Ontology annotations
Description: Any process that activates or increases the frequency, rate or extent of protein K63-linked deubiquitination.
Identifier: GO:1903006
Synonyms: up regulation of protein K63-linked deubiquitination; up-regulation of protein K63-linked deubiquitination; upregulation of protein K63-linked deubiquitination
Parent terms: is a positive regulation of protein deubiquitination; is a regulation of protein K63-linked deubiquitination
Regulates: positively regulates protein K63-linked deubiquitination
Aspect: biological process
Evidence codes: IMP mutant phenotype

Genes annotated directly (1):
- bam (bag of marbles): involved in, IMP PMID:30879902
